ICD10:M5
Homo sapiens, DISEASES (Jensen lab), knowledge channel; confidence from 1 to 5

Genes annotated directly: confidence 5, MedlinePlus (13):
ACAN, ASPN, CILP, COL11A1, COL1A1, COL9A2, COL9A3, CYP27B1, IGF1R, IL1A, MMP2, MMP9, THBS2
